inositol-1-diphosphate-2,3,4,5,6-pentakisphosphate diphosphatase activity
Schizosaccharomyces pombe, Gene Ontology annotations

Catalysis of the reaction: 1-diphospho-1D-myo-inositol 2,3,4,5,6-pentakisphosphate + H2O = 1D-myo-inositol 1,2,3,4,5,6-hexakisphosphate + phosphate + 2 H+.

Identifier: GO:0052843
Synonyms: inositol 1-diphosphate 2,3,4,5,6-pentakisphosphate 1-diphosphatase activity; inositol 1-pyrophosphate 2,3,4,5,6-pentakisphosphate 1-pyrophosphatase activity
Parent terms: is a inositol diphosphate pentakisphosphate diphosphatase activity
Aspect: molecular function
Evidence codes: IDA direct assay; IEA electronic annotation

Genes annotated directly (3):
- asp1 (inositol hexakisphosphate kinase/inositol pyrophosphate synthase): enables, IDA PMID:25254656; IDA PMID:26422458; IDA PMID:35536002; IEA
- aps1 (diadenosine 5',5'''-p1,p6-hexaphosphate hydrolase Aps1): enables, IDA PMID:38940614
- siw14 (inositol pyrophosphatase Siw14): enables, IDA PMID:37772819
